Set: GOBP_HEAT_ACCLIMATION
Species: Mus musculus
Database: MSigDB 2026.2.Mm, GO biological process
Description: heat acclimation
Exact source: GO:0010286

Members (6):
- Hspa1b (heat shock protein family A (Hsp70) member 1B)
- Il1r1 (interleukin 1 receptor, type I)
- Hsbp1 (heat shock factor binding protein 1)
- Hspa1a (heat shock protein family A (Hsp70) member 1A)
- Rbbp7 (retinoblastoma binding protein 7, chromatin remodeling factor)
- Hsbp1l1 (heat shock factor binding protein 1-like 1)
